Organism: Homo sapiens
Source: UniBind robust binding sites (part 6 of 13)
Method: ChIP-seq peaks with a well-placed motif match, within 1000 bases of a transcription start site; from most of the collection's experiments

Genes with a site, most supported first, continued:
RHOV, ENSG00000274798, LOC105370792, PLA2G4E-AS1, SNAP23, SORD, SNORA41B, AC084757.4, RNA5SP395, LEO1, LOC105370829, AC018926.2, RFX7, DDX18P2, VPS13C, ENSG00000259251, AC007950.2, HERC1, MIR4311, ENSG00000260007, AC009269.5, THAP10, TMEM202, STOML1, ENSG00000275527,
MPI, UBE2Q2, ISL2, ANKRD34C-AS1, TLNRD1, ENSG00000284709, MIR7706, ENSG00000259367, KLHL25, AP3S2, MCTP2, MIR1469, ENSG00000259424, ALDH1A3, RHBDF1, HBAP1, ENSG00000277142, STUB1-DT, AL031716.1, UNKL, MRPS34, EME2, NHERF2, DNASE1L2, MIR4717,
TEDC2-AS1, KCTD5, ENSG00000279901, ZNF597, NUDT16L1, RBFOX1, ABAT, CARHSP1-DT, ENSG00000280429, LOC124903658, ENSG00000280265, ENSG00000279747, GDE1, ENSG00000258186, LOC105371129, NFATC2IP, ENSG00000289080, AC009133.2, ASPHD1, SMG1P5, AC135050.1, ENSG00000260472, ENSG00000260281, CHD9NB, AC007907.1,
AC018553.2, ENSG00000289307, BBS2, MT1JP, ENSG00000279803, GINS3, AC009118.2, ENSG00000260658, CDH16, CIAO2B, CES2, AGRP, LOC100505942, CDH3, NIP7, DHODH, AC009053.2, PDPR2P, GLG1, MAF, ATMIN, ENSG00000260213, GCSH, ENSG00000260643, ENSG00000284512,
BCO1, AC099524.1, ENSG00000289733, ENSG00000261235, HSBP1, ENSG00000288849, RN7SL381P, RNU1-103P, COX4I1, EMC8, AC126696.1, ZC3H18, ENSG00000289151, CDT1, LINC00304, RPL13, ENSG00000200084, NXN, YWHAE, SMG6, SRR, SPATA22, PLD2, ZNF232, NUP88,
RPAIN, DHX33, ENSG00000262099, BACC1, CLDN7, EIF5A, GPS2, KCTD11, TNK1, AC113189.1, MPDU1, MPDU1-AS1, SHBG, TP53, ENSG00000288748, ENSG00000214999, TMEM107, PFAS, NTN1, GAS7, AC005277.1, MIR548H3, AC005863.1, CDRT4, SREBF1,
AC087164.1, MIEF2, ALDOC, SUPT6H, SDF2, AC024267.5, EFCAB5, CPD, ADAP2, RNF135, AC138207.4, NLE1, SLFN5, AC022916.1, ENSG00000289211, ENSG00000267359, MRM1, AC243571.2, DDX52, LOC105371757, EPOP, PIP4K2B, RPL23, SNORA21, ENSG00000265460,
MIEN1, THRA, KRTAP4-5, ENSG00000278954, DNAJC7, HSD17B1, MLX, RUNDC1, ETV4, WHSC1L2P, ENSG00000267750, SLC25A39, LOC124904009, AC103703.1, KIF18B, ENSG00000267334, HEXIM2-AS2, KPNB1-DT, TBKBP1, ATP5MC1, SPOP, ACSF2, C17orf67, SUPT4H1, MTMR4,
MIR301A, RNU6-450P, CHCT1, SMURF2, GNA13, CEP112, ENSG00000266501, CD300LD-AS1, SLC16A5, ENSG00000279035, NT5C, SLC25A19, TRIM47, TRIM65, AC087289.2, FBF1, AC015802.7, MXRA7, ENSG00000279886, ENSG00000267737, AC021534.1, AC110285.5, FAAP100, AC145207.6, FOXK2,
RAB40B, ENSG00000289945, ENSG00000263063, LDLRAD4-AS3, MC5R, KCTD1, CHST9, DSC3, AC011825.2, ZNF396, HNRNPA3P16, MEX3C, POLI, ENSG00000277324, ALPK2, SEC11C, AC090409.1, AC064801.1, CDH7, DOK6, RPS2P6, ZNF407, PTGR3, FGF22, RNU6-2,
ABCA7, GPX4, MIDN, ENSG00000288704, EFNA2, PCSK4, UQCR11, ENSG00000267059, ABHD17A, AC092068.2, AC092068.3, HMG20B, APBA3, MIR7-3HG, RANBP3, RANBP3-DT, ALKBH7, GTF2F1, MIR6790, EVI5L, ZNF560, AC008567.2, ZNF561, ZNF561-AS1, MRPL4,
ICAM1, CDC37, MIR1181, AP1M2, KANK2, RAB3D, ZNF441, ZNF440, MIR6515, DAND5, MIR181D, MIR181C, BRME1, CC2D1A, ASF1B, ADGRL1-AS1, LOC124904643, KLF2-DT, NR2F6, ANKLE1, CCDC124, MAST3, PIK3R2, ENSG00000268173, AC010335.1,
ENSG00000064489, RFXANK, BORCS8, ZNF682, RNA5-8SP4, AC079466.2, TSHZ3, ENSG00000267662, LRP3, AC008738.3, ENSG00000277013, ENSG00000289539, PDCD2L, ZNF599, ENSG00000288942, HAUS5, HAUS5-DT, ZNF345, ENSG00000291239, ZNF585A, PAF1, MED29, ZNF780A, AC005614.1, ENSG00000269749,
MAP3K10, BLVRB, ITPKC, TGFB1, CEACAMP9, ETHE1, LYPD5, ZNF45, ENSG00000267188, ZNF229, ENSG00000267348, PPP1R37, OPA3, CCDC61, CALM3, GNG8, BBC3, SELENOW, ZNF114, FUT1, PPP1R15A, AC011495.3, FUZ, JOSD2, AC010325.2,
ENSG00000268889, LOC122539214, ENSG00000238150, ENSG00000276206, PTPRH, HSPBP1, RPL28, CCDC106, U2AF2, ZFP28, ZFP28-DT, ZNF71, ZIM2-AS1, PEG3, ZNF543, ZNF135, ZNF8-ERVK3-1, ZNF8-DT, ZNF8, RPS5, MIR4754, AC144450.1, ENSG00000288786, LOC124907725, AC017053.1,
KLF11, E2F6, NTSR2, AC009486.1, MYCNUT, ENSG00000276087, DTNB, TMEM214, PPM1G, ENSG00000270846, ENSG00000242915, ENSG00000119812, PRKD3-DT, ATL2, LOC100419512, PPM1B, ENSG00000273106, ENSG00000285542, PNPT1, PEX13, SANBR, AHSA2P, B3GNT2, AC092567.2, AC012368.1,
SLC1A4, ETAA1, ENSG00000225392, ENSG00000233870, CCT7, TCF7L1, VAMP5, IMMT, AC009309.1, RMND5A, RNF103-CHMP3, KCNIP3, ADRA2B, SNRNP200, AC021188.1, SEMA4C, AC092667.1, CHST10, NMS, NPAS2, RNF149, MIR5696, AC007278.2, EDAR, BCL2L11,
AC093675.1, TTL, MIR4782, INSIG2, BIN1, RNA5SP103, ENSG00000230756, IMP4, ENSG00000232503, RNU6-617P, EPC2, MMADHC, MMADHC-DT, AC079790.1, ACVR1C, PKP4, CCDC148, CD302, AC009961.4, ENSG00000236107, PPIG, LINC01124, MIR933, AC074286.1, PDE11A-AS1,
ENSG00000237298, ENSG00000287149, ENSG00000234663, NUP35, OSGEPL1, OSGEPL1-AS1, AC006460.2, STK17B, FTCDNL1, NIF3L1, PPIL3, ENSG00000183308, ORC2, AC019185.2, BARD1, SNHG31, FN1, ENSG00000230695, AC122136.1, XRCC5, IGFBP2, MIR6809, TNS1, ANKZF1, ATG9A,
STK11IP, CT75, AP1S3, WDFY1, ENSG00000286239, MFF, ENSG00000289018, UGT1A6, HJURP, MSL3P1, AGAP1, ASB1, AC093585.1, ATG4B, RBCK1, FAM110A, SIRPA, AL117335.1, EBF4, PANK2, AL354824.1, AL161938.1, BTBD3-AS1, ENSG00000286270, HM13-AS1,
ASXL1, BPIFB2, NCOA6, ACSS2, AL035420.3, DLGAP4-AS1, TGIF2-RAB5IF, AL034422.1, SRC, DHX35, ENSG00000261431, AL023803.3, TOP1, CHD6, TTPAL, WFDC5, UBE2C, ACOT8, PCIF1, ARFGEF2, CSE1L, CSE1L-DT, SPATA2, LINC01270, AL133230.1,
ZNF217, RBM38, RAB22A, AL357033.1, ARFRP1, ZGPAT, LINC01667, ENSG00000226580, SYNJ1, PAXBP1-AS1, IFNGR2, LINC01426, GET1, AL773573.1, MX1, UMODL1-AS1, SLC37A1, LINC01671, LINC01679, AATBC, PFKL, TRPM2, POFUT2, ENSG00000223768, LINC00316,
C21orf58, ENSG00000228045, ARVCF, SDF2L1, ENSG00000253823, IGLV1-36, SLC2A11, AP000350.5, ENSG00000235689, CRYBB2P1, SRRD, ENSG00000276991, AL050402.1, XBP1, LOC105372988, LIF, ENSG00000279699, LIMK2, PATZ1, PRR14L, YWHAH-AS1, LARGE1-AS1, TOM1, AL008635.1, ENSG00000288778,
IFT27, KCTD17, ANKRD54, BAIAP2L2, TOMM22, ENSG00000228274, CBX7, XPNPEP3, EP300, MIR1281, LRRC37A14P, POLR3H, SMDT1, LINC01315, ENSG00000226989, ARFGAP3, EFCAB6, EFCAB6-DT, GTSE1, GTSE1-DT, LINC02925, TRCR1, TRABD, TUBGCP6, TYMP,
IL5RA, ITPR1, THUMPD3, AC026191.1, TTLL3, CIDEC, TATDN2, ENSG00000224771, ENSG00000249786, TOP2B, MIR4442, CMTM6, LINC01811, ACVR2B-AS1, GORASP1, TTC21A, RPL14, ZNF620, CCDC13, KRABD1-AS1, TCAIM, AC104187.1, ZNF501, LARS2, KIF9,
KLHL18, PLXNB1, IMPDH2, AC137630.3, LINC03143, LOC101928965, POC1A, NISCH, AC012467.1, WNT5A-AS1, CCDC66, SLMAP, AC135507.1, CADPS, UBA3, ARL6IP5, PPP4R2, CNTN3, RPS12P6, ENSG00000176243, GPR15, RPL24, NECTIN3, ENSG00000239280, ENSG00000288896,
LINC03051, IGSF11, TMEM39A, CFAP91, GSK3B, EAF2, IQCB1, KALRN, SLC12A8, GATA2, HMCES, AC137695.3, PIK3R4, BFSP2-AS1, NMNAT3, RASA2, ENSG00000278234, P2RY14, KIAA1328P1, PTX3, LXN, IL12A-AS1, IFT80, SMC4, SPTSSB,
LINC02023, AC069243.1, MECOM, TERC, Telomerase-vert, ACTRT3, AC078802.1, PRKCI, DDX5P1, ZNF639, MFN1, ABCF3, CAMK2N2, MCF2L2P1, ENSG00000290021, AC092941.1, AC092941.2, ENSG00000224563, P3H2-AS1, ENSG00000233058, SENP5, ENSG00000289446, AC128709.1, CTBP1-AS, CTBP1,
POLN, HAUS3, ENSG00000290263, ADRA2C, WFS1, AC097382.3, RAB28, AC093606.1, PGM2, ENSG00000251635, GABRA2, COMMD8, LOC107986277, NIPAL1, CNGA1, RNU6-410P, CEP135, ENSG00000283156, ENSG00000290817, RN7SL492P, LINC02271, EPHA5, EPHA5-AS1, ENSG00000251284, SLC4A4,
ADAMTS3, COX18, EREG, RCHY1, THAP6, AC034139.1, ENOPH1, GPAT3, CDS1, RNU6-1298P, RPL30P6, TSPAN5, MTTP, TRMT10A, ENSG00000245322, ENSG00000248161, NPNT, MCUB, PLA2G12A, GAR1, GAR1-DT, LOC105377366, ENSG00000228814, LOC102723896, ANK2-AS1,
ENSG00000230671, BBS7, BBS7-DT, NUDT6, AFG2A, ENSG00000289869, TMEM184C, ENSG00000251298, ENSG00000183432, SH3D19, GATB, TLL1, LOC124900181, LINC02269, AC012055.1, GPM6A, DCTD, WWC2-AS2, ANKRD37, TRIML2, ZDHHC11B, LOC124906471, MED10, ENSG00000287031, ANKRD33B,
ENSG00000279979, RPS23P5, OTULINL, ANKH, ENSG00000272057, CDH10, PDZD2, RAI14, IL7R, SLC1A3, MIR3650, RIMOC1, GHR, CCNO, CCNO-DT, AC008937.1, ENSG00000288643, TRIM23, TRAPPC13, SHLD3, NLN, SGTB, ENSG00000248846, AC093248.1, CCDC125,
ENSG00000249085, FOXD1, BTF3, ENSG00000272525, ANKRA2, UTP15, ENSG00000271714, SCAMP1, ENSG00000288741, RASGRF2, ENSG00000248794, XRCC4, TMEM167A, AC008522.1, PAM, HMGN1P13, ENSG00000251099, PPIC, ENSG00000249996, CSNK1G3, SLC22A4, CAMLG, LINC02900, LECT2, ETF1,
CXXC5, ENSG00000288892, PCDHGB1, AC005618.3, DIAPH1-AS1, DELE1, RNF14, NR3C1, DCTN4, SMIM3, ENSG00000289970, ENSG00000286749, RPL21P57, FAXDC2, THG1L, ENSG00000253512, MIR3912, SFXN1, CPLX2, AC139491.8, LMAN2, ENSG00000246334, PRR7, ZNF879, MAML1,
MRNIP, MRNIP-DT, LINC01962, RIPK1, TGILR, ENSG00000216657, ECI2-DT, FARS2, LYRM4, NRN1, ENSG00000287497, NEDD9, HIVEP1, LINC02530, MCUR1, ENSG00000286277, ATXN1, ENSG00000229931, ENSG00000288812, KIF13A, DEK, ID4, SOX4, RNU6-391P, TRIM38,
H4C5, BTN3A2, VN1R12P, VN1R11P, H2BC11, H2AC11, ZNF391, ZSCAN26, ENSG00000276302, ENSG00000289467, ENSG00000290051, SCAND3, HCG15, GNL1, ABCF1, ENSG00000290047, AGPAT1, MIR3934, RN7SL200P, SRPK1, BRPF3, ENSG00000246982, STK38, BTBD9, SAYSD1,
NFYA, FRS3, TOMM6, RPL7L1, AL157371.1, LINC02537, LOC124901321, RCAN2, C6orf141, RN7SK, RNU6-464P, PRIM2, LMBRD1, SMAP1, AL078599.2, DOP1A, SNORD50B, ENSG00000111850, MDN1, POPDC3, FYN-DT, TUBE1, FAM229B, Z99289.2, HDAC2,
RSPH4A, RFX6, AL137009.1, MAN1A1, AL078600.1, NKAIN2, CENPW, AL121970.1, SLC35D3, ENSG00000287820, FUCA2, FBXO30, EPM2A-DT, LUADT1, ULBP2, SCAF8, ENSG00000218226, AMZ2P2, ACAT2, SOD2-OT1, ENSG00000287656, LOC102724087, PACRG, PRKN, LINC00602,
RPS6KA2, MIR3939, AFDN, FAM120B, RNF216P1, LINC02983, AC006483.2, EIF2AK1, SCIN, AGMO, LRRC72, ANKMY2, AC010082.1, IL6, ENSG00000234406, HOXA4, HOXA9, ENSG00000278592, HOXA13, ENSG00000243766, ENSG00000276609, ENSG00000277469, PLEKHA8, LOC105375216, MINDY4,
AVL9, ENSG00000228015, AC005160.1, HECW1, DDX56, H2AZ2-DT, RABGEF1, AC027644.3, POM121, BCL7B, YWHAG, EIF4EP4, ZNF804B, NIPA2P1, MTERF1, LOC112267986, RN7SL252P, CCZ1P1, BAIAP2L1, AC004893.3, PDAP1, ZSCAN21, AGFG2, RN7SKP54, RNU6-1136P,
ENSG00000235354, KMT2E, RINT1, CCDC71L, PRKAR2B, AC004839.2, CAV1, SND1, ENSG00000240790, SSMEM1, COPG2, AC234644.2, MKLN1-AS, WDR91, LOC105375523, RPS3AP28, KDM7A, KDM7A-DT, AGK, AGK-DT, TRBV6-5, TRPV6, RNY4, GIMAP6, ENSG00000290095,
ENSG00000214106, INSIG1-DT, RBM33-DT, AC009403.2, NOM1, CLN8, AC245164.1, AC027251.1, AC018398.1, RNA5SP252, TDH-AS1, MIR3926-1, MIR3926-2, LINC03019, INTS10, XPO7, NUDT18, ENSG00000285881, SLC39A14, PPP3CC, NEFL, MIR6876, DPYSL2, FZD3, MIR4288,
KIF13B, AC131254.2, DCTN6-DT, RAB11FIP1, GINS4, THAP1, ENSG00000286837, HOOK3, AC024451.4, ENSG00000287959, ENSG00000233858, RPL34P17, XKR4-AS1, ENSG00000253821, NSMAF, AC022182.1, MTFR1, ENSG00000288966, LACTB2, XKR9, ENSG00000285579, TRPA1, IL7, ENSG00000285744, IMPA1,
E2F5, ENSG00000260493, ENSG00000258256, CPNE3, OTUD6B, OTUD6B-AS1, ENSG00000253525, FSBP, PLEKHF2, CPQ, ENSG00000221753, AP003469.3, AZIN1, EMC2, TRPS1, RNU6-12P, ENSG00000254247, CCN3, LOC124902081, FER1L6-AS1, AC100871.2, ENSG00000237586, AC084116.2, RNVU1-32, KCNQ3,
LOC101927822, KHDRBS3, AC040914.1, PTP4A3, ENSG00000289411, LYNX1, LYNX1-SLURP2, ZC3H3, RN7SKP175, AC067930.8, GSDMD, HGH1, CATSPERQ, PPP1R16A, ZNF34, ENSG00000255530, DDX11L5, DOCK8-AS1, CD274, PTPRD-DT, ACER2, DMRTA1, C9orf72, ENSG00000287551, DNAJA1,
PTENP1, RPP25L, DNAJB5, DNAJB5-DT, VCP, FANCG, AL133410.2, FRMPD1, FAM240B, ENSG00000234680, LOC105376060, ENSG00000290848, ZNF658, AL162412.1, FOXB2, GNA14-AS1, GNA14, TLE4, AL162726.1, FRMD3-AS1, SPIN1, GADD45G, BICD2, WNK2, RNU6-669P,
AOPEP, AL157936.1, ENSG00000213761, AL133477.3, AL589843.1, NANS, AL359710.1, STX17, LINC01492, ABCA1, SUSD1, ENSG00000225513, PRPF4, CDC26, ENSG00000227482, ENSG00000274755, ENSG00000232630, HSPA5, HSPA5-DT, ENSG00000234771, BBLN, ODF2, DYNC2I2, ASB6, UBE2V1P4,
USP20, ENSG00000285287, PAEP, CCDC183, AJM1, TRAF2, AL807752.3, SAPCD2, RNF229, CD99, SHROOM2, TMSB4X, TRAPPC2, PIR, SCML1, ENSG00000235685, AC234772.2, CHST7, SLC9A7, ENSG00000226820, AR, DLG3-AS1, PIN4, ENSG00000277922, ATP7A,
ENSG00000248503, SLC25A53, IRS4, ENSG00000237863, LAMP2, THOC2, ENSG00000232412, CCDC160, SLC9A6, VMA21, AF274853.1, AC245140.2, DNASE1L1, TAFAZZIN, DUX4L19, BCORP1, ENSG00000225880, LINC01128, ENSG00000230021, PLEKHN1, ENSG00000230415, DVL1, VWA1, ENSG00000286989, PANK4,
RNF207, ENSG00000226944, HES2, PHF13, ENSG00000237436, TMEM201, ENSG00000230337, UBIAD1, FBXO6, DRAXIN, AGTRAP, DHRS3, AC254633.1, EFHD2, LOC124903852, ENSG00000186301, RNU1-2, TMCO4, LOC124903871, PINK1, DDOST, HP1BP3, LACTBL1, TCEA3, E2F2,
RPL11, AL445648.1, ENSG00000284657, LDLRAP1, MAN1C1, STMN1, MIR3917, SH3BGRL3, HMGN2, GPN2, NR0B2, IFI6, ENSG00000254553, ZBTB8B, TRIM62, CLSPN, MNMIP1, STK40, YRDC, C1orf122, RIMKLA, ENSG00000283580, ENSG00000289407, CYP4B1, FOXD2-AS1,
SLC5A9, RAB3B, GLIS1, YIPF1, CDCP2, LINC02784, PARS2, PCSK9, ENSG00000199831, AC099791.3, LINC01739, AL162400.3, LINC00466, ALG6, PGM1, C1orf141, WLS, LINC02791, LRRC7, GDI2P2, ENSG00000230863, ENSG00000181227, ST6GALNAC3, PIGK, ENSG00000289212,
RN7SL370P, ENSG00000284882, ENSG00000289881, MCOLN3, BCL10, ENSG00000223653, CDC7, SLC44A3, CNN3, DPYD, LOC124904580, SLC71A1, NTNG1, EEIG2, PSRC1, GNAT2, GSTM3, LRIF1, CHI3L2, OVGP1, ENSG00000261595, ENSG00000229020, DENND2C, LOC100287840, SLC22A15,
ATP1A1-AS1, NBPF20, LOC124904634, OR13Z3P, GPHRB, RNVU1-7, RNVU1-2, MIR6077, RN7SL600P, C1orf56, ENSG00000289062, MIR8083, SLC27A3, LOC101928059, IL6R-AS1, ENSG00000289103, DPM3, MUC1, ENSG00000203761, SSR2, UBQLN4, LAMTOR2, TSACC, CCT3, IQGAP3,
INSRR, CD1D, ENSG00000227295, AIM2, ENSG00000290105, IGSF8, LOC124904441, F11R, TSTD1, ENSG00000270149, DEDD, USP21, AL590714.1, MPZL1, GORAB, PRRC2C, AL022310.1, TOR3A, STX6, GLUL, TEDDM1, LAMC2, AL078645.1, TRMT1L, ODR4,
LHX9, ENSG00000235121, SHISA4, ENSG00000232296, UBE2T, MYBPH, BTG2, BTG2-DT, NFASC, CDK18, ELK4, RASSF5, YOD1, CD46, PLXNA2, IRF6, ENSG00000289700, AL034351.3, SLC30A1, LPGAT1, LPGAT1-AS1, ANGEL2, PROX1, BPNT1, RAB3GAP2,
ENSG00000231529, AL592148.3, FBXO28, LOC101927164, WDR26, CNIH3-AS2, TMEM63A, ENSG00000270598, ZNF678, NUP133, LOC124904542, ENSG00000223393, NTPCR, KCNK1, ENSG00000289305, MIR4671, ENSG00000289057, AL160408.4, AL359259.1, MIR4428, AL590490.1, THAP12P8, ENSG00000238085, ENSG00000288723, ENSG00000277099,
AL590483.2, AC025822.2, LOC124900291, AL355303.1, GDI2, AL596094.1, FBH1, ANKRD16, ENSG00000238266, RNU6ATAC39P, SUV39H2, MINDY3, CACNB2, PIP4K2A, ARHGAP21, HSPA8P3, ABI1, LINC02652, WAC, ENSG00000254635, ENSG00000288874, ENSG00000289874, AL590068.1, ZNF438, ENSG00000234941,
ZNF487, ZNF32, ENSG00000277757, ZFAND4, AL589794.2, ENSG00000235810, PHYHIPL, LOC107984236, EGR2, MIR1296, AL133551.1, ATOH7, KIFBP, AL596223.2, COL13A1, VSIR, DNAJB12, VDAC2, LRMDA, RN7SL518P, ENSG00000277981, DLG5, ENSG00000235924, TMEM254, ENSG00000230091,
SH2D4B, GLUD1, MINPP1, ENSG00000286445, ENSG00000234192, CFL1P1, RPP30, FGFBP3-AS1, MMS19, HOGA1, ENSG00000249967, MORN4, MRPL43, TWNK, KAZALD1-DT, ENSG00000288844, PDCD11, ATP5MK, GSTO1, LINC02620, ADD3-AS1, SMNDC1, NHLRC2, DCLRE1A, LINC02944,
PRDX3, GRK5, ENSG00000273767, FAM24B, C10orf88B, ENSG00000283141, EBF3, PWWP2B, RIC8A, DEAF1, CTSD, PHLDA2, OR55B1P, OR51A8P, AC091564.6, TPP1, LMO1, DENND5A, ENSG00000254554, CTR9, AC124276.1, PARVA, BMAL1, ENSG00000290083, BTBD10,
FAR1, PLEKHA7, SPTY2D1, SVIP, AC006299.1, LINC02742, CSTF3, CSTF3-DT, ENSG00000255169, PDHX, LDLRAD3, ENSG00000255109, TP53I11, CRY2, CHRM4, CSTPP1, PSMC3, FNBP4, MIR3161, LINC02735, BTBD18, STX3, CPSF7, SDHAF2, ENSG00000256591,
SCGB1A1, EEF1G, ENSG00000289562, RTN3, PLCB3, MIR194-2HG, PPP2R5B, ENSG00000289883, ENSG00000278217, SIPA1, SNX32, C11orf68, PACS1, AP001107.3, CTSF, RBM4, AP003419.3, PITPNM1, ACY3, ALDH3B1, MIR4691, DHCR7, CLPB, ENSG00000256347, POLD3,
SERPINH1, ENSG00000255507, NARS2, FAM181B, ENSG00000255471, UBTFL10, NAALAD2, CEP295, ENSG00000270689, ARHGAP42, ARHGAP42-AS1, AP000942.2, RPS6P17, SMARCE1P1, ALKBH8, DDX10, RDX, FDX1, LOC100132078, ALG9, HTR3B, ENSG00000289230, ENSG00000255163, HINFP, MIR100HG,
BLID, RNU6-592P, AP002762.3, GRAMD1B, OR10D3, RPUSD4, SIRAL1, LINC02098, MIR6090, B4GALNT3, ENSG00000256902, FOXM1, RHNO1, TIGAR, FERRY3, RAD51AP1, NTF3, ING4, AC125494.1, TPI1, LRRC23, KLRK1-AS1, KLRC2, KLRC1, SMIM10L1,
AC134349.1, GUCY2C, IAPP, ENSG00000256615, ENSG00000256353, LOC100420981, SYT10, ENSG00000270718, SLC2A13, TWF1, TMEM117, RAPGEF3, AC004801.3, ENSG00000197376, CACNB3, ARF3, ENSG00000272822, BCDIN3D, GALNT6, ACVR1B, PFDN5, ENSG00000288663, PCBP2, ATF7, ATF7-NPFF,
HOXC13-AS, STAT2, LOC128125814, METTL1, EEF1AKMT3, ENSG00000257921, RNU6-279P, AC079866.2, LOC100419700, OOEPP2, TBK1, AC135279.4, WIF1, GRIP1, AC073530.1, RAP1B, ENSG00000289173, SLC35E3, PRANCR, ENSG00000279530, KCNMB4, ENSG00000257113, CSRP2, AC124784.1, NAV3,
ENSG00000258128, ENSG00000289384, AC010201.3, CDK17, ANO4, ENSG00000258230, NUP37, ENSG00000257994, SLC41A2, CKAP4, FICD, LINC01498, SH2B3, ATXN2, ATXN2-AS, NAA25, PLBD2, FBXO21, RPLP0, PXN-AS1, SPPL3, ENSG00000286493, ENSG00000286586, PSMD9, ENSG00000256950,
AC069503.4, TCTN2, AC068790.7, AC068790.3, ZNF664, ENSG00000274874, ENSG00000279640, P2RX2, IL17D, AL161772.1, MICU2, SLC7A1, ENSG00000289302, B3GLCT, N4BP2L1, STARD13, STARD13-AS, AL139383.1, ENSG00000234535, NDE1P2, ELF1, ENSG00000229473, AKAP11, LINC01198, LRCH1,
THAP12P10, INTS6, INTS6-AS1, ENSG00000236044, UCHL3, SLITRK5, ENSG00000234625, GPR180, ABCC4, RAP2A, AL442067.3, ENSG00000280734, ENSG00000287330, TEX30, BIVM, RNA5SP39, SLC9D1, CDC16, ENSG00000289904, AL356019.2, TEP1, ENSG00000259171, ENSG00000258599, AL161668.4, RNASE13,
LOC100129923, ENSG00000256081, ENSG00000256379, TRAJ43, C14orf93, ENSG00000270433, GMPR2, NEDD8, NEDD8-MDP1, NFATC4, STXBP6, NOVA1-DT, ENSG00000258175, ENSG00000257126, PRKD1, RPS6P24, EAPP, SNX6, LINC00609, AL162511.1, AL139099.1, DNAAF2, PTGER2, GNPNAT1, GNPNAT1-DT,
AL163953.1, FBXO34, FBXO34-AS1, RPL7AP4, KTN1, LINC00520, RNU6-1204P, RN7SL461P, SLC35F4, PRKCH-AS1, PPP2R5E, ENSG00000261242, RNU7-116P, CHURC1-FNTB, CHURC1, AL359232.1, ZFYVE26, RPL12P7, AL133313.1, ACTN1-DT, MAP3K9, ACOT6, RNU6-240P, ENTPD5, BBOF1,
RN7SL530P, MLH3, BATF, AC016526.4, TMED8, SPTLC2, CEP128, GTF2A1, GTF2A1-AS1, KCNK10, AL135818.3, CCDC88C, CCDC88C-DT, LINC02833, LYSET, MOAP1, ENSG00000259066, OTUB2, SERPINA4, SERPINA5, SYNE3, SYNE3-AS1, AL158800.1, ENSG00000258504, AL157871.6,
AL132711.1, SNORD114-10, ENSG00000289049, RN7SL546P, CKB, MIR203A, MIR203B, ENSG00000289840, MIR4710, CLBA1, JAG2, IGHV4-34, IGHV3-35, GOLGA6L6, OTUD7A, EMC4, AC114546.2, ENSG00000259217, EIF2AK4, CHAC1, RTF1, CAPN3, CDAN1, DUOXA1, GALK2,
TMOD2, AC026770.1, MYO5A, PIGB, PIGBOS1, TCF12, CCNB2, ENSG00000291227, RAB8B, DAPK2, PCLAF, ENSG00000259316, ZNF609, PLEKHO2, ENSG00000249240, SLC51B, AC011939.2, ENSG00000259347, KIF23, LOC124903523, SEMA7A, PTPN9, SNUPN, HMG20A, PEAK1,
LOC105370906, RASGRF1-AS1, RASGRF1, ENSG00000277782, ENSG00000260836, HDGFL3, ADAMTSL3, ENSG00000176700, AC012291.2, AEN, ENSG00000259676, LOC105371031, ENSG00000259685, ENSG00000275674, CRAT37, ENSG00000258754, ENSG00000258476, PCSK6, LINC02348, NPRL3, HBQ1, MRPL28, RAB11FIP3, RHBDL1, UNKL-AS1,
CLCN7, CRAMP1, ZNF263, AC025283.2, ADCY9, PAM16, DNAJA3, DNAAF8, ANKS3, ROGDI, UBN1, GLYR1, ALG1, RN7SL743P, HAPSTR1, ENSG00000175604, MIR193BHG, PARN, GPRC5B, SMG1P3, OTOA, VWA3A, NDUFAB1, PLK1, HS3ST4,
NSMCE1, NSMCE1-DT, ENSG00000281348, CDIPT, CDIPTOSP, AC120114.2, SEZ6L2, LOC112694756, PPP4C, TBC1D10B, ZNF48, ZNF688, AC002310.2, SRCAP, SRCAP-AS1, ENSG00000280160, ZNF267, ENSG00000214581, VPS35, PHKB, ITFG1, ENSG00000260688, AC007610.5, NKD1, LINC02168,
RBL2, ENSG00000288753, RNU6-269P, RIPOR1, AC027682.6, ENKD1, C16orf86, THAP11, PSKH1, RNA5SP429, VPS4A, COG8, ENSG00000259900, NFAT5, MIR1538, ENSG00000260537, COG4, SF3B3, VAC14, ENSG00000261348, TLE7, CHST4, TAT, AC009097.2, RNU6-208P,
RNU7-71P, PSMD7, ADAT1, ENSG00000166848, CMIP, CDH13-AS2, MLYCD, OSGIN1, COTL1, USP10, ENSG00000260340, ZDHHC7, KIAA0513, ENSG00000289551, MIR5093, AC136285.2, KLHDC4, ENSG00000260498, SLC7A5, MVD, SNAI3-AS1, ANKRD11-AS2, RNU6-430P, ENSG00000267048, CENPBD1P,
AFG3L1P, URAHP, ENSG00000262920, AC087392.5, TIMM22, PITPNA, RPA1, SMYD4, RTN4RL1-AS1, PAFAH1B1, DERL2, MIS12, ACADVL, PHF23, ENSG00000262302, PLSCR3, CD68, CNTROB, TRAPPC1, ENSG00000275011, AURKB, LOC124903931, ENSG00000279660, ADORA2B, SNHG29,
ENSG00000277108, AC124066.1, SPECC1-DT, ENSG00000266673, LOC124903956, AC002094.4, PROCA1, AC010761.6, TRAF4, AC104564.2, AC104984.1, RHBDL3, ENSG00000283381, AC022916.4, AC060766.6, ENSG00000267321, TAF15, AC015849.2, SYNRG, AC005288.1, MED1, MED24, AC073508.3, TBC1D3P7, DHX58,
HSD17B1P1, RETREG3, CNTD1, COA3, MIR2117HG, MIR2117, LSM12, UBTF, CRHR1, MAPT, WNT3, CDC27, AC068234.3, ENSG00000228782, ENSG00000291120, OSBPL7, HOXB9, SNF8, ENSG00000289021, SLC35B1, AC015795.1, RNU1-52P, RNVU1-34, SKA2, YPEL2,
RPS6KB1, HEATR6, ENSG00000267416, PPM1D, BRIP1, TLK2, ENSG00000271749, MAP3K3, PSMC5, FTSJ3, TCAM1P, PECAM1, RNU7-115P, RPL17P41, ARSG, MIR635, ENSG00000288605, NHERF1, FDXR, AC087289.5, AC087289.4, EXOC7, RNF157-AS1, RNF157, PRPSAP1,
ST6GALNAC2, ENSG00000267676, SOCS3, SOCS3-DT, CBX2, AC100791.2, ENSG00000290024, TEPSIN, NDUFAF8, MIR3186, CCDC137, OXLD1, SLC25A10, ENSG00000278876, GPS1, RFNG, FASN, AC124283.1, ZNF750, METRNL, MIR8078, ROCK1P1, AP001178.1, SMCHD1, AP005329.3,
ENSG00000262001, ZBTB14, MIR4317, MTCL1, GACAT2, SPIRE1, ENSG00000263748, RNU6-1032P, SLC35D4, ENSG00000264345, WBP11P1, RPS27P28, RMP24, ENSG00000278986, RPRD1A, SYT4, EPG5, MBD1, FECH, RNU6-742P, MALT1, MALT1-AS1, SERPINB5, SERPINB8, LOC105372165,
ENSG00000263958, ZNF407-AS1, TSHZ1, SHC2, CDC34, ENSG00000279753, ENSG00000290166, ATP5F1D, REEP6, ATP8B3, REXO1, AC012615.1, CSNK1G2, MKNK2, DOT1L, CACTIN-AS1, EBI3, MPND, MYDGF, KDM4B, ENSG00000284490, MLLT1, SLC25A23, TNFSF9, GPR108,
TRIP10, STXBP2, AC008763.1, RPS27AP19, ENSG00000289255, KANK3, ANGPTL4, ENSG00000283108, ZNF426, QTRT1, TMED1, CARM1, YIPF2, TIMM29, MIR7974, ZNF833P, ZNF433-AS1, ENSG00000213297, ZNF625, ZNF136, ZNF44, ZNF443, ENSG00000268870, WDR83OS, ENSG00000269590,
STX10, PRKACA, TECR, MIR639, HACL2, POLRMTP2, RAB8A, KLF2, FKBP8, KXD1, UBA52, KLHL26, SUGP2, ARMC6, SUGP1, MAU2, ENSG00000279039, ZNF43, ENSG00000269107, ENSG00000283201, AC092329.4, ENSG00000275201, ZNF675, ZNF276-AS1, POP4,
CCNE1, ENSG00000266910, ENSG00000267692, CEBPA, CEBPA-DT, GPI, ENSG00000289845, TMEM147, TMEM147-AS1, PROSER3, ENSG00000267786, ZFP14, ZNF790-AS1, ZNF829, ZNF793-AS1, DPF1, KCNK6, CCNP, SERTAD3, SERTAD3-AS1, CEACAM6, ERFL, DEDD2, TMEM145, IRGQ,
ZNF576, SRRM5, ZNF235, KLC3, PPP1R13L, FOSB, QPCTL, SNRPD2, PPP5D1P, TMEM160, CARD8, KDELR1, CYTH2, LOC105372430, BCAT2, LIN7B, AC011450.1, ALDH16A1, ADM5, NR1H2, POLD1, GARIN5A, EMC10, ENSG00000279676, KLK6,
ENSG00000267895, ETFB, ZNF613, ZNF600, ZNF816, ZNF816-ZNF321P, ZNF415, ENSG00000290987, ZNF845, TPM3P9, ENSG00000269842, MBOAT7, TSEN34, FIZ1, ZNF749, ZNF773, ZNF549, TPRG1LP1, TMEM18-DT, ENSG00000283766, LINC00487, CMPK2, ITGB1BP1, CPSF3, ADAM17,
ENSG00000271855, LOC105373418, HPCAL1, ODC1, SLC66A3, AC106875.2, MYCN, MIR4757, ENSG00000235911, TTC32, ENSG00000271991, RHOB, ENSG00000290108, AC012506.2, DNAJC27, DNAJC27-AS1, ENSG00000218682, SLC35F6, ENSG00000145835, OST4, KRTCAP3, YPEL5, EHD3, ENSG00000279544, STRN,
HEATR5B, GPATCH11, ARL14EPP1, HNRNPLL, EML4, RPS13P3, THADA, LRPPRC, ENSG00000288707, PREPL, AC093833.1, SOCS5, ENSG00000222005, MSH2-OT1, NME2P2, SPTBN1, EML6, FAM161A, ENSG00000289247, MDH1, WDPCP, UGP2, ENSG00000251775, ENSG00000288932, RPL11P1,
APLF, FBXO48, ANTXR1, AAK1, ANXA4, C2orf42, SNRPG, PAIP2B, EXOC6B, SMYD5, STAMBP, DGUOK, ENSG00000257800, ENSG00000264324, TTC31, CCDC142, PCGF1, TACR1, LOC124906195, RETSAT, ELMOD3, REEP1, CHMP3, ENSG00000266931, ANAPC1P2,
AC092651.3, ENSG00000275490, LOC105373514, ENSG00000290119, GACAT1, SEPTIN10, SOWAHC, ACOXL, RPL17P15, GLI2, ERCC3, AC068282.1, AC010976.1, ENSG00000204399, AC068483.1, RAB6C, VMA22, MCM6, ENSG00000231079, ENSG00000226213, RPRM, UPP2-IT1, PSMD14, B3GALT1, AC073050.1,
G6PC2, ERICH2, ENSG00000234350, TLK1, DLX1, DLX2, DLX2-DT, AC078883.2, LINC01960, ENSG00000226853, RBM45, RNU7-104P, ENSG00000213126, CWC22, ENSG00000236153, RPL21P32, CALCRL, ENSG00000280083, HECW2, PGAP1, AC011997.2, TYW5, MAIP1, SGO2, ENSG00000290905,
BMPR2, ENSG00000289490, ABI2, AC080075.1, FZD5, CRYGC, MREG, ENSG00000233581, IGFBP5, GPBAR1, TUBA4A, SPEG, LOC105373888, AC093083.1, SGPP2, COL4A4, COL4A3, SLC19A3, RNU1-93P, ARMC9, RNU6-107P, SCARNA6, LOC105373953, ILKAP, RNPEPL1,
SNED1, FARP2, ENSG00000235351, NEU4, SLC52A3, SIRPG, PCED1A, VPS16, ITPA, ENSG00000289494, SIGLEC1, ADISSP, ENSG00000229539, RASSF2, AL121890.5, TMEM230, PCNA, LINC00658, LOC124904863, GPCPD1, TMX4, ENSG00000202260, RPL17P1, KIZ-AS1, NAPB,
CSTL1, CST9LP2, AL035252.3, ENSG00000226239, MAPRE1, EIF2S2, PROCR, UQCC1, RBM39, ENSG00000289872, DSN1, TTI1, AL359555.1, ZHX3, HNF4A-AS1, YWHAB, AL008725.1, WFDC2, ENSG00000234967, AL357558.3, KCNB1, SLC9A8, PEDS1-UBE2V1, CEBPB-AS1, BCAS4,
AL391097.3, ENSG00000215440, LAMA5, ENSG00000273812, ENSG00000289634, SLCO4A1-AS1, OGFR-AS1, ENSG00000225978, HAR1B, ENSG00000274915, ZBTB46, SAMD10, LOC105377134, RBM11, HSPA13, ASMER1, NCAM2, ENSG00000156273, BACH1-IT1, HUNK, TMEM50B, SON, KCNE1, CBR1, ENSG00000289001,
HLCS-AS1, KCNJ6, RPSAP64, SNORA62, PSMG1, PRDM15, RNA5SP492, TFF3, CSTB, ENSG00000288593, TRAPPC10, AP001062.1, ENSG00000236382, TSPEAR, PCNT, IL17RA, BID, MIR648, ZDHHC8, SCARF2, UBE2L3, MAPK1, PPM1F, ENSG00000275361, IGLVI-42,
GNAZ, SPECC1L, SPECC1L-ADORA2A, SNRPD3, GGT1, ENSG00000224334, TFIP11, TFIP11-DT, Z99774.1, MIATNB, TTC28, HSCB, NF2, LIF-AS2, ENSG00000248751, HMGXB4, Z80897.1, MPST, TST, GTPBP1, APOBEC3B, PHF5A, SNU13, TCF20, ENSG00000182057

Transcription factor: AR (androgen receptor)
